Organism: Mus musculus
Source: miEAA, GO Annotations indirect mature

microRNAs (33):
mmu-miR-15a-5p, mmu-miR-10b-5p, mmu-miR-339-5p, mmu-miR-1187, mmu-miR-495-3p, mmu-miR-377-3p, mmu-miR-466d-5p, mmu-miR-466i-5p, mmu-miR-466l-5p, mmu-miR-142a-3p, mmu-miR-124-3p, mmu-miR-466k, mmu-miR-19b-3p, mmu-let-7d-5p, mmu-let-7b-5p, mmu-miR-301b-3p, mmu-miR-10a-5p, mmu-miR-511-5p, mmu-miR-466a-5p, mmu-miR-24-3p, mmu-miR-290a-5p, mmu-miR-324-3p, mmu-miR-466e-5p, mmu-miR-292a-5p, mmu-miR-1192,
mmu-miR-1897-5p, mmu-miR-706, mmu-miR-133a-3p, mmu-miR-511-3p, mmu-miR-466p-5p, mmu-miR-34b-5p, mmu-miR-1198-5p, mmu-miR-129-5p

microRNA set: adenylate cyclase-activating adrenergic receptor signaling pathway (GO:0071880)
